ON1231320
Homo sapiens, Probes & Drugs

Targets (4):
- NEK1 (NIMA related kinase 1): biochemical pActivity 6.2
- NEK2 (NIMA related kinase 2): biochemical pActivity 5.74
- NEK5 (NIMA related kinase 5): biochemical pActivity 5.36
- PLK2 (polo like kinase 2): biochemical pActivity 6.47
